akt1
Homo sapiens, Harmonizome dataset Phosphosite Textmining Biological Term Annotations

v-akt murine thymoma viral oncogene homolog 1. The serine-threonine protein kinase encoded by the AKT1 gene is catalytically inactive in serum-starved primary and immortalized fibroblasts. AKT1 and the related AKT2 are activated by platelet-derived growth factor. The activation is rapid and specific, and it is abrogated by mutations in the pleckstrin homology domain of AKT1. It was shown that the activation occurs through phosphatidylinositol 3-kinase. In the developing nervous system AKT is a critical mediator of growth factor-induced neuronal survival. Survival factors can suppress apoptosis in a transcription-independent manner by activating the serine/threonine kinase AKT1, which then phosphorylates and inactivates components of the apoptotic machinery. Mutations in this gene have been associated with the Proteus syndrome. Multiple alternatively spliced transcript variants have been found for this gene. [provided by RefSeq, Jul 2011] (NCBI Entrez Gene Database, 207)

Set type: biological term
Association: protein-biological term associations by occurrence of biological term in abstracts of publications describing phosphosite on protein
Measurement: association by text-mining

Genes (69):
ACACA AKT1 AKT1S1 AKT2 AKT3 ANKRD2 ATM BAD BCL10 CDKN1A CDKN1B CHEK1 CHUK DNAJC5 DNMT1 EIF4EBP1 EP300 FOXO1 FOXO4 G3BP1 GSK3A GSK3B H2AX H3-3B HMOX1
HTRA2 ILK IRS1 KRT18 MAP2K4 MAP3K11 MAP3K5 MAPK1 MAPK10 MAPK14 MAPK3 MAPK8 MAPK8IP1 MAPK9 MAPT MDM2 MTOR MYC NDRG1 NEDD4L NOS3 NPHS1 PALLD PRKAA1 PRKAA2
PRKD1 PRKDC PTEN PTK2 RB1 RPS6 RPS6KB1 RPS6KB2 SRC STAT3 STK38 STXBP4 TAL1 TBC1D4 TERT TP53 TSC2 VIM XIAP
